Disease: Isolated deficiency of pituitary hormone
Species: Homo sapiens
Database: DisGeNET, all sources
UMLS: C2874188
Class: Disease or Syndrome

Score 0.1 to 0.3 (8):
- CSHL1 (chorionic somatomammotropin hormone like 1)
- NR5A1 (nuclear receptor subfamily 5 group A member 1)
- GHRH (growth hormone releasing hormone)
- GNRH1 (gonadotropin releasing hormone 1)
- GNRHR (gonadotropin releasing hormone receptor)
- KISS1 (KiSS-1 metastasis suppressor)
- TACR3 (tachykinin receptor 3)
- KISS1R (KISS1 receptor)
